# regulation of synaptic transmission, cholinergic

Organism: Mus musculus
Source: Gene Ontology annotations
Aspect: biological process
Evidence codes: IEA electronic annotation; IMP mutant phenotype

Any process that modulates the frequency, rate or extent of cholinergic synaptic transmission, the process of communication from a neuron to another neuron across a synapse using the neurotransmitter acetylcholine.

Genes annotated directly (3):
- Hspg2 (perlecan (heparan sulfate proteoglycan 2)): involved in, IEA
- Camk2b (calcium/calmodulin-dependent protein kinase II, beta): acts upstream of or within, IMP PMID:19332541
- Lama2 (laminin, alpha 2): involved in, IEA

Further genes annotated to more specific terms (17):
- App (amyloid beta precursor protein)
- Chrna3 (cholinergic receptor, nicotinic, alpha polypeptide 3)
- Dag1 (dystroglycan 1)
- Cacna1a (calcium channel, voltage-dependent, P/Q type, alpha 1A subunit)
- Ngfr (nerve growth factor receptor (TNFR superfamily, member 16))
- Tacr2 (tachykinin receptor 2)
- Colq (collagen like tail subunit of asymmetric acetylcholinesterase)
- Tacr1 (tachykinin receptor 1)
- Uts2 (urotensin 2)
- Slc18a3 (solute carrier family 18 (vesicular monoamine), member 3)
- Htr2c (5-hydroxytryptamine (serotonin) receptor 2C)
- Ifng (interferon gamma)
- Tac1 (tachykinin 1)
- Adora2a (adenosine A2a receptor)
- Musk (muscle, skeletal, receptor tyrosine kinase)
- Nalcn (sodium leak channel, non-selective)
- Htr6 (5-hydroxytryptamine (serotonin) receptor 6)

Identifier: GO:0032222
Parent terms: is a modulation of chemical synaptic transmission
Regulates: regulates synaptic transmission, cholinergic
Child terms with annotated genes: regulation of acetylcholine secretion, neurotransmission (7); negative regulation of synaptic transmission, cholinergic (4); positive regulation of synaptic transmission, cholinergic (13)
